Organism: Rattus norvegicus
Source: Rat Genome Database disease ontology annotations
Evidence codes: ISO sequence orthology; ISS sequence or structural similarity

Genes annotated directly (1):
- Amacr: ISO from CTD; ISO from OMIM; ISO from ClinVar PMID:28492532; 1 more

Disease: alpha-methylacyl-CoA racemase deficiency
A peroxisomal disease that is characterized by retinitis pigmentosa resulting in progressive visual failure, learning difficulties, a peripheral neuropathy, and hypogonadism and that has material basis in homozygous mutation in the AMACR gene on chromosome 5p13.2-q11.1.
Identifier: DOID:0060602
Synonyms: AMACRD; AMACR Deficiency
Parent terms: is a lipid metabolism disorder; is a nervous system disease; is a peroxisomal disease
